Organism: Homo sapiens
Source: ChEA3, GTEx co-expression library
Content: the 300 genes whose expression follows the factor's most closely across GTEx samples

Co-expressed genes (300):
PHF20, PPP3CC, NR2C2, TLK2, PRKAR2A, USP25, MCPH1, NRDC, TFIP11, NUP88, NGLY1, METTL22, POLR2D, SPRTN, PSME4, KATNA1, CEP350, NEDD1, ESCO1, TANGO6, RBM15, ATF7IP, FXR1, GID4, CEP63,
WAPL, KANSL2, HEXIM2, USP38, ZNF143, NEU3, USP39, ASXL2, KPNA1, PTCD1, USP37, SGF29, PLAA, COPS3, SMAP1, AIMP2, OSBPL11, ZNF628, KLHL11, RNF123, FAM222B, TRMT1L, PSMC1, ZNF592, TAF3,
CRNKL1, LIX1L-AS1, TYW2, ADRM1, ZNF778, MEMO1, FAF1, CLTCL1, FLII, YY1AP1, ZC3H10, MED13, DUSP13B, ADSL, KPNA3, DYM, SMG1P5, GPN3, TTI2, OSER1, ZBTB44, ABCF1, KLHL27, BRF2, UFD1,
FHL3, CDNF, CCNK, TMEM202-AS1, DNAJC21, CEBPZ, DCAF6, USP32, HIF1AN, ARIH1, CYREN, ATG9A, POPDC1-AS1, GLE1, ZNF407, SLAIN2, OPTN, YBX3, AGO2, TOX4, TNPO3, C18orf21, ZFAND3, PATL1, RAF1,
THTPA, SSH2, GPANK1, CDKAL1, UBIAD1, CCDC126, RAD23A, ERCC4, SMIM2-IT1, CUL4A, CUL2, TMEM11, TADA2B, DDX59, KCMF1, RPAP3, BUD13, ATP23, SNW1, GTPBP8, KARS1, SNAP29, PHTF2, KBTBD4, HCFC2,
TFDP2, PPM1A, GYG1, TBCCD1, GNL3L, CHAF1B, LENG1, AMFR, TPP2, ASB12, LACTB, EFL1, FIP1L1, ALKBH1, STK40, TBX15, DEDD, CPSF2, RYR1, TBX1, NPLOC4, IGF2R, LSM12, CARM1, NEDD4,
SFMBT1, PCNT, RAPSN, PDCD2L, PYROXD1, NRDE2, PRPF18, CUL1, FASTKD5, OTUD4, CSDE1, SH3GLB1, USP9X, ZNF79, COA8, COX10, IK, MCM8, ATRIP, TRIM52-AS1, BLTP3A, MTNAP1, UTP11, USF3, ZNF766,
KPNA4, ZC3HC1, DHX36, FEM1A, PYGM, LBX1, TMEM233, MAFA, PCBP1, PPP6C, SMTNL2, ART3, ZCWPW2, NFATC1, ECPAS, JSRP1, ZRANB3, UCP3, LIPT2, FAM181A-AS1, CFAP61, SYPL2, DDX19B, STAC3, SLC15A4,
CAND2, UPF2, HDIP1, CUTC, GPS2, NUP98, EMC3, CNOT4, ASB8, EIF3C, GMPR, SNORA31B, C19orf47, DCAF5, KLHL41, RPP38, RASA4B, CNOT10, TRIP12, NHEJ1, PRKCQ, ABRAXAS1, POLR3C, MIF4GD, MIOS,
NUP153, ZNF526, UBE3A, PSMD2, PIAS1, TMEM38B, FAM220A, AP4E1, USO1, CEP85, CKM, TCEANC2, CACNG6, ENO3, NAF1, HARBI1, OIP5, DNASE1L1, CDK5RAP2, MOCS3, TTN, CBLL1, USP13, BRAP, MYOZ1,
TSR1, ATF1, SENP8, TRIM72, KIAA0586, MRPL14, THAP9, PLEKHF1, PSMA6, ITIH6, ZNF264, HSF2, PREP, JPH1, TRDN, MYNN, LINC01996, VCF1, SIX4, WDR70, EYA4, IP6K3, CDV3, CACNG1, MRLN,
TBP, PROB1, MYBPC2, DNAJC2, NAA30, SMG1P3, GIGYF2, SRRD, THUMPD3, UIMC1, MRPL36, SYNC, EXOC8, CDK11B, WDCP, TTF1, RPUSD4, TAF5, KLHL30, KLHL40, PLAAT1, HOXC10, SLC25A19, PRKAG3, PSMF1

Transcription factor: NFATC3 (nuclear factor of activated T cells 3)
